GO0035284 brain segmentation
Homo sapiens, miEAA, miRWalk GO mature

microRNAs (14):
- hsa-miR-100-5p
- hsa-miR-130a-3p
- hsa-miR-155-5p
- hsa-miR-150-5p
- hsa-let-7e
- hsa-miR-93-5p
- hsa-miR-130b-3p
- hsa-miR-335-5p
- hsa-miR-34a-5p
- hsa-miR-135b-5p
- hsa-miR-124-3p
- hsa-miR-9-5p
- hsa-let-7e-5p
- hsa-miR-122-5p
